Cell type: Immune cell, Lacrimal gland
Species: Mus musculus
Database: CellMarker 2.0
Cell Ontology: CL:0000738
Papers: Defining epithelial cell dynamics and lineage relationships in the developing lacrimal gland. Development (Cambridge, England) 2017 (PMID 28576768)
Tissue: Lacrimal gland
Condition: normal

Marker genes (15):
- Apoe (apolipoprotein E): single-cell sequencing (PMID 28576768)
- C1qa (complement component 1, q subcomponent, alpha polypeptide): single-cell sequencing (PMID 28576768)
- C1qc (complement component 1, q subcomponent, C chain): single-cell sequencing (PMID 28576768)
- Cd52 (CD52 antigen): single-cell sequencing (PMID 28576768)
- Cd68 (CD68 antigen): single-cell sequencing (PMID 28576768)
- Cfp (complement factor properdin): single-cell sequencing (PMID 28576768)
- Coro1a (coronin, actin binding protein 1A): single-cell sequencing (PMID 28576768)
- Ctss (cathepsin S): single-cell sequencing (PMID 28576768)
- Cxcl2 (C-X-C motif chemokine ligand 2): single-cell sequencing (PMID 28576768)
- Fcer1g (Fc receptor, IgE, high affinity I, gamma polypeptide): single-cell sequencing (PMID 28576768)
- Fcgr3 (Fc receptor, IgG, low affinity III): single-cell sequencing (PMID 28576768)
- Hdc (histidine decarboxylase): single-cell sequencing (PMID 28576768)
- Pf4 (platelet factor 4): single-cell sequencing (PMID 28576768)
- Selenop (selenoprotein P): reported as Sepp1; single-cell sequencing (PMID 28576768)
- Slc40a1 (solute carrier family 40 (iron-regulated transporter), member 1): single-cell sequencing (PMID 28576768)
